Organism: Homo sapiens
Source: Harmonizome dataset COMPARTMENTS Curated Protein Localization Evidence Scores 2025
Set type: cellular component
Association: protein-cellular component associations by integrating evidence from manual literature curation
Measurement: association by literature curation

Genes (142):
PLEKHH2, DGKZ, FLOT1, FLOT2, SSH1, PODXL, MYLK, SCYL3, CD44, RNASE1, CTTN, CIB1, PALLD, GLMN, TSC1, PLEK2, ARPC2, ARPC3, PLCE1, RAC2, PTPRM, ACTR3, CORO1A, WASF2, CCDC88A,
KITLG, PLCG1, PPP1R9B, PEAR1, KPTN, CORO1C, CORO1B, STX3, STX2, STX4, PKN2, PDLIM4, PTK2B, SLC39A6, VAMP7, CASP8, ITGAV, ABLIM3, PARVB, RAPGEF3, PIP5K1A, NCOA3, STMN2, DPP4, EPHA2,
ABLIM1, SPATA13, PTPN13, DAG1, ABI2, ABI3, ABI1, CARMIL2, TESC, FZR1, ITGB3, SPEF1, ANTXR1, AMOT, VIL1, IQGAP2, SH3BP1, CDH2, PLXND1, NHS, SRGAP2, SYNE2, APBB1, VASP, AVIL,
CLRN1, PROC, FGD2, FGD4, CDC42BPB, RAB13, ABITRAM, RDX, SLC9A1, ARHGEF7, FGD5, CDC42BPA, CARMIL1, PTPRU, VPS72, FGD6, FGD1, FGD3, PLEKHG5, PHACTR4, DUSP22, ARHGEF6, POTEF, LIMK1, PXDN,
SLC25A23, RHOA, P4HB, FYCO1, AIF1, UNC5C, KCNA2, CYFIP1, ARPIN-AP3S2, PDPN, ROCK1, APBB2, PRKD2, DPYSL3, SHTN1, TUBB3, FSCN1, BRK1, SH3RF1, EVL, FAM89B, PHPT1, ITGB1BP1, ALS2, NME2,
AKT1, DBNL, ACTG2, ACTA2, ACTC1, ARHGAP31, ACTA1, WASF3, MYO9B, RNASEH1, HAX1, NCKAP1, FSCN3, TWF2, TRPV4, WASF1, CARMIL3

Gene list: Lamellipodium
A thin sheetlike process extended by the leading edge of a crawling fibroblast; contains a dense meshwork of actin filaments. (Gene Ontology, GO_0030027)
Link: http://amigo.geneontology.org/amigo/term/GO:0030027
